GO term: protein serine/threonine kinase inhibitor activity
Species: Macaca mulatta
Database: Gene Ontology annotations
Description: Binds to and stops, prevents or reduces the activity of a protein serine/threonine kinase.
Identifier: GO:0030291
Parent terms: is a protein kinase inhibitor activity
Child terms with annotated genes: cyclin-dependent protein serine/threonine kinase inhibitor activity (12); cAMP-dependent protein kinase inhibitor activity (10); protein kinase C inhibitor activity (1); calcium-dependent protein kinase inhibitor activity (3)
Aspect: molecular function
Evidence codes: IBA biological aspect of ancestor; IEA electronic annotation

Genes annotated directly (5):
- DEPTOR (DEP domain containing MTOR interacting protein): enables, IBA; IEA
- INKA1 (inka box actin regulator 1): enables, IBA; IEA
- INKA2 (inka box actin regulator 2): enables, IEA; IBA
- PREX1 (phosphatidylinositol-3,4,5-trisphosphate dependent Rac exchange factor 1): enables, IBA
- PREX2 (phosphatidylinositol-3,4,5-trisphosphate dependent Rac exchange factor 2): enables, IBA

Genes annotated directly: enables, IEA (16):
- RACK1 (receptor for activated C kinase 1)
- CIB1 (calcium and integrin binding 1)
- RPTOR (regulatory associated protein of MTOR complex 1)
- F7HJH1
- PPEF2 (protein phosphatase with EF-hand domain 2)
- PRKAR1A (protein kinase cAMP-dependent type I regulatory subunit alpha)
- CIT (citron rho-interacting serine/threonine kinase)
- AKT1S1 (AKT1 substrate 1)
- TRIB3 (tribbles pseudokinase 3)
- LRP6 (LDL receptor related protein 6)
- HTRA2 (HtrA serine peptidase 2)
- SPRED2 (sprouty related EVH1 domain containing 2)
- MACROH2A1 (macroH2A.1 histone)
- SPRED1 (sprouty related EVH1 domain containing 1)
- SPRY2 (sprouty RTK signaling antagonist 2)
- HSPA5 (heat shock protein family A (Hsp70) member 5)

Further genes annotated to more specific terms (24):
- PRKAR2A (protein kinase cAMP-dependent type II regulatory subunit alpha)
- CASP3 (caspase 3)
- RAB13 (RAB13, member RAS oncogene family)
- PKIB (cAMP-dependent protein kinase inhibitor beta)
- CDKN1C (cyclin dependent kinase inhibitor 1C)
- PRKAR1B (protein kinase cAMP-dependent type I regulatory subunit beta)
- LOC709988
- HEXIM1 (HEXIM P-TEFb complex subunit 1)
- PKIG (cAMP-dependent protein kinase inhibitor gamma)
- CAMK2N2 (calcium/calmodulin dependent protein kinase II inhibitor 2)
- CDKN2C (cyclin dependent kinase inhibitor 2C)
- INCA1 (inhibitor of CDK, cyclin A1 interacting protein 1)
- CDKN1B (cyclin dependent kinase inhibitor 1B)
- HEXIM2 (HEXIM P-TEFb complex subunit 2)
- PRKAR2B (protein kinase cAMP-dependent type II regulatory subunit beta)
- PKIA (cAMP-dependent protein kinase inhibitor alpha)
- ANKRD42 (ankyrin repeat domain 42)
- HSPB1 (heat shock protein family B (small) member 1)
- PJA2 (praja ring finger ubiquitin ligase 2)
- CDKN2D (cyclin dependent kinase inhibitor 2D)
- CDKN1A (cyclin dependent kinase inhibitor 1A)
- KAT2B (lysine acetyltransferase 2B)
- CAMK2N1 (calcium/calmodulin dependent protein kinase II inhibitor 1)
- PRKAG2 (protein kinase AMP-activated non-catalytic subunit gamma 2)
